Organism: Homo sapiens
Source: Enrichr library Rummagene signatures
Set type: gene sets mined from supplementary tables of open-access papers
Resource: https://rummagene.com/

Labelled down (46):
- MYLK (myosin light chain kinase)
- SVEP1 (sushi, von Willebrand factor type A, EGF and pentraxin domain containing 1)
- PRRX1 (paired related homeobox 1)
- FMO2 (flavin containing dimethylaniline monoxygenase 2)
- CRABP2 (cellular retinoic acid binding protein 2)
- NLGN1 (neuroligin 1)
- GREM2 (gremlin 2, DAN family BMP antagonist)
- IQGAP2 (IQ motif containing GTPase activating protein 2)
- SYPL2 (synaptophysin like 2)
- SDC4 (syndecan 4)
- LDB2 (LIM domain binding 2)
- PDE5A (phosphodiesterase 5A)
- ROR1 (ROR family WNT receptor 1)
- SSX2IP (SSX family member 2 interacting protein)
- ATXN7L1 (ataxin 7 like 1)
- SMARCA2 (SWI/SNF related BAF chromatin remodeling complex subunit ATPase 2)
- TNXB (tenascin XB)
- FMO4 (flavin containing dimethylaniline monoxygenase 4)
- DRAM1 (DNA damage regulated autophagy modulator 1)
- RECK (reversion inducing cysteine rich protein with kazal motifs)
- ESR1 (estrogen receptor 1)
- TANC1 (tetratricopeptide repeat, ankyrin repeat and coiled-coil containing 1)
- FABP3 (fatty acid binding protein 3)
- EFNB2 (ephrin B2)
- APOL1 (apolipoprotein L1)
- COL12A1 (collagen type XII alpha 1 chain)
- RIPOR2 (RHO family interacting cell polarization regulator 2)
- ITGA6 (integrin subunit alpha 6)
- UBA7 (ubiquitin like modifier activating enzyme 7)
- ANGPT1 (angiopoietin 1)
- TRERF1 (transcriptional regulating factor 1)
- TNXA (tenascin XA (pseudogene))
- FUT8 (fucosyltransferase 8)
- BDNF (brain derived neurotrophic factor)
- THRB (thyroid hormone receptor beta)
- SYDE2 (synapse defective Rho GTPase homolog 2)
- ZNF436 (zinc finger protein 436)
- PEAK1 (pseudopodium enriched atypical kinase 1)
- FMN2 (formin 2)
- STIM2 (stromal interaction molecule 2)
- SLC25A37 (solute carrier family 25 member 37)
- GAB1 (GRB2 associated binding protein 1)
- PCDH18 (protocadherin 18)
- ARHGAP26 (Rho GTPase activating protein 26)
- TMEM26 (transmembrane protein 26)
- APOL2 (apolipoprotein L2)

Gene set: PMC7299312-pgen.1008601.s013.xlsx-Down E P NUP Endo I EndoIV-Unnamed 2
Study: PMC7299312
